Organism: Homo sapiens
Source: ChEA3 tissue library, heart
Content: genes co-expressed with the factor in samples of this tissue

Co-expressed genes (300):
LINGO4, ADSS1, MAPT, ART3, ABLIM2, RPL3L, MYH14, KCNJ11, ASB10, KLHL34, IP6K3, UBE2QL1, TRIM54, KLHL38, FEM1A, TMEM38A, TMEM143, ASB12, PARVB, SEMA6C, PDK2, CFAP61, SYPL2, ASB8, ACO2,
GMPR, IPO13, DUSP13B, C10orf71, CKM, DUSP26, SLC25A42, ACSS1, MEF2D, RAD23A, COQ8A, EEPD1, CBX7, ADHFE1, YBX3, ATP1A2, ZBTB47, ASB16, KIF1C, NDRG4, PNPLA7, OGDH, ARHGEF37, RP11-64B16.2, SLC2A4,
PEBP4, HJV, SGCA, SIRT2, PERM1, PFKM, UBE2D4, GPT, USP13, ECH1, CAV3, LDHD, CIPC, CAND2, SPTBN4, ACADVL, KCNT1, PLA2G4C, TCAP, ARRDC2, TRDN, SDHA, CKMT2, SLC25A4, DNAJA3,
ECSIT, COX6A2, KLHL30, SLC26A9, MAOB, ACADS, MACROD1, MYOM2, MFN2, ANKRD39, PHYH, PHKA1, POU6F1, SESN1, RAPSN, AMIGO1, CMBL, PACSIN3, SGCG, TACC2, CBFA2T3, PCBD2, GALNT16, AKAP1, GPR157,
MINDY1, HADHB, GUCD1, NFE2L1, FNDC5, GOT2, FXR2, RGS6, FBXO31, ARHGEF10L, PRKN, CPT1B, SRPK3, MAPKAPK3, ME3, KBTBD12, LRRC20, CRAT, NFS1, DLST, HHATL, SDHB, C11orf21, TWF2, RBFOX1,
FOXO4, TRIP10, CLUH, RGS9BP, RILPL1, PKIA, SMIM5, HSPA12B, KCNJ12, EEF1A2, DGLUCY, COX10, ALDH1L1, HSPB8, P2RY2, AQP7, TFEB, NDUFB10, LRRC2, AQP4, PROB1, SH3RF2, TNNI3, SLC27A1, DBNDD2,
DDO, CRY2, CLCN4, RGMA, SLC25A12, MKNK2, TUBA8, CNNM4, LYNX1, RILP, KLF15, MLIP, PPP3CB, PCNT, GATB, ESRRA, ARMH3, HDAC11, BDH1, EIF4E3, USP2, EGF, CYC1, PLPP7, HOOK2,
PNPLA2, TACO1, CRYM, HPR, EPM2A, TPCN1, STYXL2, UBE2D1, TRIM63, NFIC, PPP1R13L, PLIN4, ACSS2, USHBP1, ANKRD23, SMCO1, MOCS1, SYTL3, CAVIN4, MYPN, TNNT3, THRA, IDH2, COQ10A, ANXA11,
SLC6A8, TPPP, ETFB, NT5C1A, MLX, MB, SLC12A7, CAMK2B, PTPN3, LMOD2, COBL, ACSL1, NMNAT3, HDAC4, TOB2, SRL, RGCC, TRAK1, FBXO40, SEMA3G, NDUFV1, CALCOCO2, SLC4A3, DRC4, MRPS18B,
ARHGAP27, COQ6, CHKB-CPT1B, LRRC14B, TNS2, PPP1R3F, THRB, MAP3K14, LDB3, MTFR1L, NIPSNAP3B, NDRG2, SUCLG1, TMEM38B, TMEM120A, MPC1, BCL2, S100A1, PDHA1, C6orf136, GOT1, ADRB1, APOL3, SCN1B, LSMEM1,
FBXW4, MCCC2, KCNAB2, KAT2B, SUCLG2, EZH1, PDE4C, TNNT1, LMOD3, FABP3, AIFM2, NDUFS2, HCN2, PLEKHF1, CDK18, TMEM140, RDH13, TOM1, SLC25A11, TMEM273, CLYBL, ACAT1, ASAH1, SMYD2, MYBPC3,
FXN, DYNLL2, CPTP, FAM50B, CHPT1, ADPRHL1, CASP16P, DYRK1B, ATPAF1, CRYAB, ITGA7, GPD1L, NDUFA10, TBC1D8, KLHL41, PTP4A3, HIBADH, TBC1D4, DUSP3, C1orf21, MYZAP, UQCRC1, HSF4, EFHD1, KCNQ4

Transcription factor: RORC (RAR related orphan receptor C)
